Organism: Danio rerio
Source: Gene Ontology annotations
Aspect: molecular function
Evidence codes: IEA electronic annotation; ISS sequence or structural similarity

Genes annotated directly (1):
- eef1akmt2: enables, IEA; ISS

Genes annotated directly: enables, IEA (47):
- asmt (acetylserotonin O-methyltransferase)
- asmtl (acetylserotonin O-methyltransferase like)
- bcdin3d (BCDIN3 domain containing)
- cmtr1
- cmtr2
- coq5
- dnmt1
- dnmt3aa
- dnmt3ab
- dnmt3ba
- dnmt3bb.2
- dot1l
- dph5 (diphthamide biosynthesis 5)
- eef1akmt1
- ftsj1 (FtsJ RNA 2'-O-methyltransferase 1)
- ftsj3 (FtsJ RNA 2'-O-methyltransferase 3)
- hnmt (histamine N-methyltransferase)
- kmt5ab
- lcmt2
- mepcea (methylphosphate capping enzyme a)
- mepceb (methylphosphate capping enzyme b)
- mettl15
- mettl16
- mettl17
- mettl18
- mettl4
- mettl5
- mgmt
- mrm2
- mrm3a
- mrm3b
- nop2 (NOP2 nucleolar protein homolog (yeast))
- nsun3
- nsun5
- nsun6
- ntmt1 (N-terminal Xaa-Pro-Lys N-methyltransferase 1)
- ntmt2 (N-terminal Xaa-Pro-Lys N-methyltransferase)
- pnmt (phenylethanolamine N-methyltransferase)
- prmt7
- rrp8 (ribosomal RNA processing 8)
- samtor (S-adenosylmethionine sensor upstream of mTORC1)
- suv39h1b
- tgs1 (trimethylguanosine synthase 1)
- trmt10a
- trmt11
- trmt44
- zgc:64002 (zgc:64002)

Further genes annotated to more specific terms (108):
ehmt1a trmt10b ezh2 ash1l ezh1 pcmtd2b smyd5 smyd2b tmt1a.2 atpsckmt trmt1l dimt1l tomt pcif1 antkmt si:dkey-190g11.3 nsd1b zgc:162780 mettl21ca kmt2bb tpmt.1 setd7 kmt2ba prdm16 mettl2a
carnmt1 kmt2ca mettl13 kmt2a setdb1b comta thumpd2 henmt1 trmt61b prdm6 kmt5b setd1bb nsd3 kmt5aa etfbkmt trmt10c smyd3 tyw3 mettl21e smyd4 thumpd3 mettl3 comtd1b zgc:153372 kmt5c
mrm1 prdm2b carm1 setd3 mettl25b tfb1m si:ch211-93g23.2 nsd1a mettl9 hpda ece2a pmt trmo jarid2b setd1a prdm9 trmt5 dcph1 comtd1a fdxacb1 ndufaf5 pcmt1 pcmtl nsd2 kmt2d
suv39h1a tyw2 setd2 camkmt prmt2 prmt6 smyd1a setd1ba ndufaf7 vcpkmt mettl1 ehmt1b carm1l ehmt2 trmt1 smyd2a prmt8b setdb1a rnmt comtb mettl8 tarbp1 setd6 mettl23 alkbh8
mettl21a mettl14 gamt pcmtd1 trmt2b kmt2cb setdb2 prmt1

GO term: methyltransferase activity
Catalysis of the transfer of a methyl group to an acceptor molecule.
Identifier: GO:0008168
Parent terms: is a transferase activity, transferring one-carbon groups
Child terms with annotated genes: C-methyltransferase activity (5); N-methyltransferase activity (75); O-methyltransferase activity (20); S-methyltransferase activity (2); RNA methyltransferase activity (47); protein methyltransferase activity (76); S-adenosylmethionine-dependent methyltransferase activity (131); DNA-methyltransferase activity (6)
